# Glutathione metabolism

Organism: Rattus norvegicus
Source: miEAA, KEGG mature

microRNAs (6):
rno-miR-1-3p, rno-miR-181a-5p, rno-miR-290, rno-miR-292-5p, rno-miR-34a-5p, rno-miR-93-5p
